Organism: Saccharomyces cerevisiae S288C
Source: Gene Ontology annotations
Aspect: molecular function
Evidence codes: IBA biological aspect of ancestor; IMP mutant phenotype

Genes annotated directly (1):
- YEA4 (Yea4p): enables, IMP PMID:10788474; IBA

GO term: UDP-N-acetylglucosamine transmembrane transporter activity
Enables the transfer of a UDP-N-acetylglucosamine from one side of a membrane to the other. N-acetylglucosamine is a substance composed of N-acetylglucosamine, a common structural unit of oligosaccharides, in glycosidic linkage with uridine diphosphate.
Identifier: GO:0005462
Parent terms: is a pyrimidine nucleotide-sugar transmembrane transporter activity
